Organism: Bos taurus
Source: Gene Ontology annotations
Aspect: cellular component
Evidence codes: IBA biological aspect of ancestor

Genes annotated directly (1):
- AP3D1 (adaptor related protein complex 3 subunit delta 1): is active in, IBA

Further genes annotated to more specific terms (1):
VAMP4

GO term: presynaptic endosome
An endosome present in the presynapse that fuses with endocytic vesicles arising in the presynaptic endocytic zone. This organelle is believed to be involved in regeneration of synaptic vesicles.
Identifier: GO:0098830
Parent terms: is a endosome; part of presynapse
Child terms with annotated genes: presynaptic endosome membrane (1)
